Organism: Saccharomyces cerevisiae S288C
Source: Gene Ontology annotations
Aspect: cellular component
Evidence codes: IBA biological aspect of ancestor; IEA electronic annotation; IPI physical interaction

Genes annotated directly (5):
- RNA15 (Rna15p): part of, IPI PMID:11344258; IPI PMID:22026644
- RNA14: part of, IPI PMID:11344258; IPI PMID:22026644
- CLP1: part of, IPI PMID:11344258; IPI with PCF11 PMID:11344258; IPI PMID:22026644; IEA
- HRP1 (Hrp1p): part of, IPI PMID:11344258; IPI with PCF11, RNA15, RNA14, CLP1 PMID:11344258
- PCF11 (Pcf11p): part of, IPI PMID:11344258; IPI with CLP1 PMID:11344258; IPI PMID:22026644; IEA; 1 more

Further genes annotated to more specific terms (15):
SYC1 SSU72 PAP1 SWD2 CFT1 PTA1 PTI1 MPE1 YSH1 PFS2 CFT2 YTH1 GLC7 FIP1 REF2

GO term: mRNA cleavage factor complex
Any macromolecular complex involved in cleavage or polyadenylation of mRNA molecules.
Identifier: GO:0005849
Parent terms: is a nuclear protein-containing complex
Child terms with annotated genes: mRNA cleavage and polyadenylation specificity factor complex (16); mRNA cleavage stimulating factor complex (2)
